Organism: Xenopus laevis
Source: Gene Ontology annotations
Aspect: molecular function
Evidence codes: IEA electronic annotation; IPI physical interaction; ISS sequence or structural similarity

Genes annotated directly (5):
- aurka.L (aurora kinase A L homeolog): enables, IPI with kif11.S PMID:10329703
- aurka.S (aurora kinase A S homeolog): enables, ISS
- kifap3.L (kinesin-associated protein 3 L homeolog): enables, IEA
- kifap3.S (kinesin-associated protein 3 S homeolog): enables, IEA
- ktn1.L (kinectin 1 L homeolog): enables, IEA

GO term: kinesin binding
Interacting selectively and non-covalently and stoichiometrically with kinesin, a member of a superfamily of microtubule-based motor proteins that perform force-generating tasks such as organelle transport and chromosome segregation.
Identifier: GO:0019894
Parent terms: is a cytoskeletal protein binding
